Organism: Rattus norvegicus
Source: Rat Genome Database disease ontology annotations
Evidence codes: ISO sequence orthology

Genes annotated directly (1):
- Ndufaf6 (NADH:ubiquinone oxidoreductase complex assembly factor 6): ISO from OMIM; ISO from ClinVar PMID:25741868

Disease: nuclear type mitochondrial complex I deficiency 17
A nuclear type mitochondrial complex I deficiency that has material basis in homozygous or compound heterozygous mutation in the NDUFAF6 gene on chromosome 8q22.1.
Identifier: DOID:0112078
Synonyms: MC1DN17
Parent terms: is a autosomal recessive disease; is a nuclear type mitochondrial complex I deficiency
